# tRNA-intron endonuclease complex

Organism: Mus musculus
Source: Gene Ontology annotations
Aspect: cellular component
Evidence codes: IBA biological aspect of ancestor; IEA electronic annotation; ISO sequence orthology; ISS sequence or structural similarity

A protein complex that catalyzes the endonucleolytic cleavage of pre-tRNA, producing 5'-hydroxyl and 2',3'-cyclic phosphate termini, and specifically removing the intron.

Genes annotated directly (5):
- Clp1 (CLP1, cleavage and polyadenylation factor I subunit): part of, ISS; IEA; ISO
- Tsen15 (tRNA splicing endonuclease subunit 15): part of, ISO
- Tsen2 (tRNA splicing endonuclease subunit 2): part of, IEA; IBA; ISO
- Tsen34 (tRNA splicing endonuclease subunit 34): part of, IEA; IBA; ISO
- Tsen54 (tRNA splicing endonuclease subunit 54): part of, IBA; IEA; ISO

Identifier: GO:0000214
Synonyms: SEN complex; tRNA splicing endonuclease complex
Parent terms: is a nuclear protein-containing complex; is a endoribonuclease complex
